Disease: angioedema
Species: Xenopus tropicalis
Database: Alliance of Genome Resources disease annotations
Description: A skin disease characterized by one or more areas of well-demarcated, non-pitting edema of deep subcutaneous tissues.
Identifier: DOID:1558
Synonyms: angioedemas; angioneurotic edema; angioneurotic edemas; angioneurotic oedema; Giant Urticaria; giant urticarias
Parent terms: is a vascular skin disease
Child terms with annotated genes: acquired angioedema (4); hereditary angioedema (8); vibratory urticaria (1)
Evidence codes: IEA electronic annotation

Associated genes (1):
- f12 (coagulation factor 12 (Hageman factor)): implicated via orthology, IEA based on F12 (Hsa)

Further genes annotated to more specific terms (9):
- adgre5 (adhesion G protein-coupled receptor E5)
- angpt1 (angiopoietin 1)
- f2 (coagulation factor II, thrombin)
- f7 (coagulation factor 7 (serum prothrombin conversion accelerator))
- hs3st6 (heparan sulfate-glucosamine 3-sulfotransferase 6)
- kng1 (kininogen 1)
- myof (myoferlin, gene 1)
- plg (plasminogen)
- xpnpep2 (X-prolyl aminopeptidase (aminopeptidase P) 2, membrane-bound)
